# positive regulation of inner ear receptor cell differentiation

Organism: Mus musculus
Source: Gene Ontology annotations
Aspect: biological process
Evidence codes: IMP mutant phenotype

Any process that activates or increases the frequency, rate or extent of inner ear receptor cell differentiation.

Genes annotated directly (1):
- Atoh1 (atonal bHLH transcription factor 1): acts upstream of or within, IMP PMID:21146598 | involved in, IMP PMID:12208538

Identifier: GO:2000982
Synonyms: positive regulation of inner ear hair cell differentiation
Parent terms: is a positive regulation of mechanoreceptor differentiation; is a regulation of inner ear receptor cell differentiation
Regulates: positively regulates inner ear receptor cell differentiation
Child terms with annotated genes: positive regulation of inner ear auditory receptor cell differentiation (1)
